Organism: Homo sapiens
Source: Harmonizome dataset DisGeNET Gene-Disease Associations
Set type: disease
Association: gene-disease associations curated from genetic association studies
Measurement: genetic association by data aggregation from genome-wide association and other genetic association studies

Genes (8):
- ABCC8 (ATP binding cassette subfamily C member 8)
- EIF2AK3 (eukaryotic translation initiation factor 2 alpha kinase 3)
- FOXP3 (forkhead box P3)
- GCK (glucokinase)
- HNF1A (HNF1 homeobox A)
- INS (insulin)
- KCNJ11 (potassium inwardly rectifying channel subfamily J member 11)
- PTF1A (pancreas associated transcription factor 1a)

Gene list: K Atp Permanent Neonatal Diabetes
Link: https://www.disgenet.org/browser/0/1/0/C4321446
